Kinase: PRKACA (protein kinase cAMP-activated catalytic subunit alpha)
Species: Homo sapiens
Database: KEA3, PhosD.All library
Content: substrates predicted by PhosD

Predicted substrates (3315):
EIF3K, BRAF, ASB6, BRD1, ARHGEF3, IGF2BP2, GP1BA, CLTCL1, JAK3, MAP3K15, SSBP3, APBB3, ZBTB7B, MET, TNK1, CEP170, GEMIN5, LLGL1, GUCY2C, TNS2, EIF2AK1, USP7, PIK3CB, HNRNPC, RAP1GAP,
SNCAIP, SBK1, RHPN2, ZNF135, AJUBA, ZSCAN2, ING3, DMRTA1, GMIP, WWP2, TAP1, TBXA2R, GRAP, FERMT3, NOS1, YY1, GANAB, RFC2, BANK1, NLRP1, INVS, KHDRBS2, CUL2, MCM5, ELF1,
RGS3, PPP4R3B, DDX6, MAPRE2, PNKP, SLX4, RAPGEF5, RNF185, EPHA2, RAB11A, KIR2DL3, IRS4, MAP2K6, SPR, XBP1, RAD54L2, SSBP1, PFAS, PDE4D, GRIN2B, NAV1, GPR22, CACNB1, ABCA12, S100A8,
PRKD3, APAF1, SMARCAD1, CCNC, RIPK3, MICAL1, SUFU, TXNL4B, ITGB4, AFDN, PSMD6, SORL1, VPS51, ZNF33B, TNFRSF10B, SPTB, KCNJ4, NR2E1, PNLIP, RBM14, ERCC3, RAB5A, WRN, FBN3, HOMER3,
AKAP8, RALYL, KRR1, STK39, CTNND2, PTCH1, WDR43, TAF1, RND3, THAP11, PSMC3IP, RAPGEF6, PIAS4, FRS2, KLC1, KDM2A, SAMSN1, ATAD3A, STRADB, MERTK, ORC1, NUFIP1, ELP1, CA8, NFKBIZ,
RPS24, NUB1, GSTK1, ELP2, MAP3K6, RNF2, TFDP1, NHERF4, USP10, ANKRD6, NEK9, BIRC6, CDH1, NAV3, TRIM25, PDLIM2, VAV1, CLEC4F, RBM6, TRIM10, ARFGEF1, TLE1, TAGLN2, HACE1, NFE2L2,
LARP4B, KLHL23, PFKFB1, CAMKV, TXNDC11, PYCR2, PPID, VAV3, MDM4, EDC4, RBM17, XRCC6, SORBS2, PPP1R8, CAMK2A, HELZ2, NOMO3, SLC8A1, EIF3I, H1-1, RGS22, CAPN2, CRTAP, GATA2, ITGB1,
USP1, PRKG2, EIF2AK2, CDH7, KCNJ5, SV2A, WDR12, CAND1, PRKAR2B, CEACAM3, ICAM2, RIMS3, ASB7, PACSIN2, GRSF1, TPO, DVL3, RAB35, TNPO3, RPS6KA3, CSK, EGR1, METAP2, PLEKHA5, ERCC6,
INTS6, STK26, LRSAM1, WDR6, CD4, RGS13, UBA3, PRPH, VCAN, GAN, ITGA4, CAPNS2, E2F1, S100A9, ZNF219, RXRG, FMNL3, RNF139, MYO3B, TOMM34, MAP3K12, SYK, MAP2K2, TRIM55, RASGRP3,
GSTP1, CDC5L, ARHGAP35, CDO1, RPS6KB1, SNTA1, KCNIP3, PLEKHF2, STAC, CCNE1, TAX1BP3, CBFA2T3, MIDEAS, IKBKE, KCNA2, AIRE, PLA2G4B, PRDX1, SF3B6, PPARG, EIF2S1, CAMK2D, NECAB2, RNF31, ZFP91,
TCF7L1, DYRK1B, ARHGAP33, RIN3, MAP3K4, LTA4H, RASGRF1, JAK1, NR3C1, EP400, CLCA1, DCAF5, ASB1, HCK, DNAJC19, ASCC1, DAPP1, TFDP2, ACTN4, CNOT9, HMGB1, STAG1, GLI2, CCNG2, CXXC1,
WDFY3, MDH1, GJA5, SH2D1B, FMNL1, CXCR2, RNF114, ZBTB4, ATP4A, EVL, LIG4, CARD9, EPRS1, ASB15, NET1, SH3RF2, NOX1, RASGRP4, CDK1, PAX6, SCYL2, ZNF420, CHEK2, HMGCR, TLE2,
KAT2A, CDK12, ILK, HOXD3, KCNA4, KAT7, CLASP2, FAT1, KCNJ2, RPS6KA2, DAB2IP, RAD23B, RBM7, GID8, NF2, PTPRU, SRSF1, KIT, SIM1, PIN1, MXD4, KIF1A, TXNDC17, ARHGEF19, RANBP3,
CBLC, WWC1, PSMA2, DBF4, PTPN22, SIM2, IL6R, ASB17, REV1, COPE, PPP1R12A, FMR1, PPM1A, AURKA, NLRP12, ATRNL1, TSC2, NONO, HDX, CDH16, JARID2, EGFR, RBM39, SPRED2, HIF1A,
ANKS1B, NOD1, FIP1L1, ZHX1, NEK11, HECW2, NAA15, CTCF, YWHAE, GSK3A, ADRA2B, HCN2, PAK3, CBX4, WDTC1, MARS1, NSD1, HGS, CKAP5, CD2AP, GAS2, PPARD, MAPKAPK2, STK36, RPL23A,
ZDHHC17, DAPK1, EGR2, HMG20B, KCTD12, PDLIM1, SH3GL3, PROP1, POLR2L, SRSF7, MAGI1, CD84, JAK2, MYOD1, NLRP3, ZBTB25, UBXN1, CA2, PABPC4, TNFRSF21, GLRX5, EPB41, MNDA, MAPK1, IKZF4,
MSI2, NUDC, FAM13B, PUM2, DCAF4, BRWD1, TCERG1, PLEKHB1, UBAP2L, FBLN2, POU4F2, ISL1, IRF2, FARP2, RALA, PLAGL1, CD8A, TCF4, DLG5, AICDA, NFKB2, ZFP2, MAP3K7, FXR1, H1-2,
ITGA5, CSNK1E, TRIP12, NASP, CCR10, S100A6, DDB1, NHLRC1, DDX47, SMAD7, ATP6V1H, DEK, KLF2, ATXN1, PTPN21, XPO6, PSG9, KCNQ1, RCN2, NGEF, RBMX, HNRNPCL1, HELQ, SLMAP, SAMHD1,
TRIM59, EFEMP2, HDAC4, SYNJ2, AXL, DSG1, TP53BP1, PDK2, TLX2, PLD1, TYK2, CNKSR1, RIC8A, GRK5, HNRNPF, NPAS2, PIAS2, MARK4, MRPL43, RBM38, MAP3K14, LCK, FRK, CELSR3, TUT1,
SGK2, TRAFD1, YWHAG, GSTA4, TFAP2C, EIF3C, KLHL13, ITGB1BP1, TBC1D4, AURKC, MPZL1, FBXW8, RHPN1, WT1, PI4K2A, WDR18, RBBP4, CAND2, UBASH3A, RPS6KL1, CEBPA, DNAJC5, NXF3, TRIM49, ATP2A1,
CDH5, CTTNBP2, OTX2, LDHAL6B, EHD4, IGSF8, DECR1, E2F5, PAFAH1B1, SH3GL1, TBX3, DAXX, KCNH2, TLR4, DYRK2, PTPN14, SRSF4, FAF2, DAB1, ZBTB32, CASP8AP2, HNRNPM, PTPN6, DUSP9, PICK1,
DGCR8, YBX3, MARCHF2, E2F4, U2AF1, PTPRE, MLLT10, S100A2, ITK, HNRNPD, HLCS, KLC3, TAF4B, ACVR2A, ING2, TFAP2A, TGFBR2, NEK8, ELK1, ABCC2, TRAF5, RAB40C, DDX4, LMO4, STAT1,
KLHL14, MAPK15, TOP2A, LIN7A, EHMT1, CDK14, CNTN2, RAB40B, KLHL22, RBX1, ARHGDIA, FASN, HSFX1, TXK, USP13, STX12, TLK1, RBAK, SLC2A1, U2SURP, PTGES3, USP46, ASCC2, RASSF1, TRMT2A,
SPI1, BLK, THRA, STAG2, KAT8, OPRM1, COPB2, LIN7C, SMARCC1, WDR77, SOX30, STX4, AIF1, PABPC1, ETV6, IFIT3, GLI1, SAV1, ATF6, UNC45A, ANKS1A, RUNX1T1, CTSD, MTOR, KCNQ2,
USP4, PSMD1, TTC27, MCM2, GJA3, SKP1, KLF11, ARHGEF15, RXRA, DNAJA1, AKT1, DDX39B, JUND, DFFA, RERE, NIPBL, PPM1G, NCOR2, CLEC3B, DNM2, SELL, MAN2A2, YWHAZ, NEB, SPTA1,
PIK3C2A, EIF3M, GLI3, MAP2K1, FYB1, ROCK1, ECI2, SH3BGRL, PTPN4, RASAL2, UBASH3B, TDP2, RBM25, PI4K2B, TRIM24, ATR, BNC2, RGS10, CXCR4, RAB11FIP1, HOXC11, RIT1, SMAD4, ITSN1, SRPK2,
CEACAM1, PCBP2, YWHAB, COPB1, SP140, ATAD3B, TIAL1, IRAK3, NCF4, PABPN1, EIF3G, BIN1, RPH3AL, MEF2A, CASP7, CLASP1, PDE3B, CLTC, ATF7IP, CAMK1D, MTHFD1, VASP, ZNF652, RAP2B, WDR83,
VCP, CILK1, PSMD2, NRBP1, ZNF366, TTI1, DNMT3A, LIN28A, PYCR1, CIC, SGK1, THY1, ZNF365, XRCC5, CCNA2, PKMYT1, TESK1, AAMP, WDHD1, NUDCD2, TIAM1, GRK4, TLR2, CBLL1, CDH10,
CRX, BRD7, TAF4, FCHO1, HADHA, SREBF2, PTPN18, PKN2, TADA2B, EPB41L2, PYGO1, KPNA3, DNAJB4, SH2D5, SREK1, CLCA2, HEATR3, MCM7, DIO2, CBR1, AGR2, MED16, PRDX6, PTPRJ, SYTL2,
ZRANB1, CYTH2, PRPF40A, MARK2, DDX56, SSRP1, BCKDK, SMARCC2, CAMK2G, CCAR1, GPN1, S100A11, CNN1, SMARCE1, KSR1, GTF2H1, RXRB, SLC18A2, ING4, RYK, FKBP14, ARHGEF11, EIF4A1, PRRX1, PYCARD,
STRN3, GPR161, SYNE1, WBP4, DGCR2, FKBPL, CPNE6, RYR1, PRKCD, SEMA4G, DCUN1D1, ANAPC2, ZNF770, TTC5, WDR5, KLF4, NXPE4, STAG3, NKX3-1, ZNF496, LASP1, FBXW7, ZSCAN18, TCF20, ZNF276,
VDR, ZNF846, SPTBN4, SMC1A, PTGS2, KCNA3, BACH1, MAPK10, ELMO2, PSKH2, GTF3C3, AIP, RAC2, DVL1, CDK9, RSF1, SGTA, TBX5, KCNQ5, PPP2R5D, ECT2, RARB, ATP2A3, NCK1, CLOCK,
IL3RA, TLN2, PARD6G, ZFP57, WDR75, CAB39, EIF2D, SRCAP, UNC45B, OSBPL3, PPP2R5A, PRKCI, MORF4L1, DNMBP, BIRC8, APOBEC3G, RAVER1, RPS6KA5, GRID2, MYBBP1A, PHF6, ALPK1, RGS12, SMAD1, WDR26,
LIN7B, FHL3, CSNK1D, CBX6, SKAP1, PRKAR1A, ADRA1B, PEX5L, CRB1, MEOX2, BRD10, GRAP2, RAD23A, CEBPD, MYL6, LATS2, PRDM2, WDR36, ACTN2, HDAC7, CENPC, ETS1, XRCC1, MAPK7, EIF1AY,
EIF2B5, GPR63, PSMD4, PDPK1, HDAC5, PSMD12, TP53BP2, DNAAF5, TWIST1, PIK3CG, DLG3, AHRR, HSF4, JDP2, ZRSR2, DUSP15, FHL2, HOXA7, CARD8, PTPN5, NLRC4, PXN, PAIP1, ZNF8, BMAL1,
MAST3, EPC1, NSF, POTEE, ADAR, CBX1, CPEB4, CUL7, CSTF3, PRKX, NPHP3, CCNB2, RANBP6, TTI2, ERP44, HIPK2, HLA-DRB1, ACIN1, CD2, INSRR, CUL4A, POTEF, CDK7, ZNF618, CDK5R1,
ASB14, RIPOR2, FGD1, MPP1, CHD7, HIPK1, LIG3, TXN2, SDCBP, CDH3, HMGB2, POLR2G, AP2A1, COPS2, PIGR, LIMD1, ROR1, ABCC10, TBL1XR1, CCNK, ATP5F1B, CELSR2, LIMK1, DDIT3, EEA1,
DDX19B, RCN1, ATP1A3, STAT6, TRAF7, SIGLEC7, CPSF1, FAT4, FES, PTP4A3, COL4A2, LIMS1, USP40, GPATCH8, FER, TBL2, TSSK6, SMG1, SAFB, PHAX, NOVA1, ARMCX2, ZIC2, EDNRA, KLHL38,
MYO18A, SF3B3, PDLIM3, EPOR, DYNC1I1, ZNF346, NUDCD3, NUP214, HDAC3, GRIP1, ABCE1, SNRPC, RBL2, LYST, NRIP2, TBC1D1, MTPN, EIF3E, APC, RNPS1, CAMK1, NOXA1, ZBTB16, PRPF6, PTPRZ1,
NEUROG1, CCND2, TGFBR1, RUNX3, XPOT, ZNF787, SRSF8, DTX4, ATAD2, REM1, SPAG9, KPNA5, DPYSL2, KPNB1, DOCK8, TIMM50, RCVRN, CD44, PSMC2, MAPK8IP3, ABL1, DHX15, NR5A1, PMM1, LIMK2,
IRS2, MGA, EIF2AK3, CACNA1A, DEF6, FNBP4, H1-10, RFC4, OSMR, CHD8, ZBTB1, RFC5, ZFYVE9, FURIN, SNIP1, FGFR3, FEM1B, ZFR, SRSF9, USP15, GATA1, CCNB1, HNRNPA0, PTPN11, PRKAR1B,
CDK15, PSPH, MTA1, ARHGAP8, ARR3, BTC, GJA1, DMAP1, LRRK2, EED, STX11, CREM, PHLDA3, CPNE4, SH3BP1, HNRNPH3, GRB10, PSMA3, GUCY2D, FGFR1, TNFRSF1A, RPH3A, PMS2, DLG1, NSFL1C,
ANKRD11, ZNF197, CACYBP, ERG, NR4A3, CD48, BLNK, AXIN1, KCNIP2, TESK2, EIF5A2, TRA2A, MYEF2, DDX3Y, CLK2, GAB3, RHEB, CDH8, DCLK2, TRIM41, SH3KBP1, LZTR1, PPP1R13L, TAF3, PDE4B,
CAMSAP1, EPHB2, TFG, CASKIN1, ICAM3, GTF2B, RHOT1, LRBA, SBF2, WSB2, CCNG1, HNRNPDL, CCKAR, TRIM46, RB1, LRWD1, MAP3K5, PAK2, RGPD5, F9, GIT2, RBM42, SMARCA2, NPHP1, RAE1,
DRD4, WRAP73, ABCC1, MAP3K20, PAX2, PKD1, KPNA1, GAB1, NR1H3, TRPV2, NUP43, HOXB9, BCR, PSMA4, TSSK3, PCGF6, SMG6, BUB1, CUBN, PKP2, SNAP23, ANKZF1, ASB2, ANKRA2, RADIL,
IRS1, STIP1, CLPB, UPF3B, FCGR1A, PFKFB4, COPS4, PAX7, TARDBP, SNUPN, CEBPB, DDR2, UBAC1, RIN2, RBFOX1, USP19, AHR, AREL1, CHAMP1, PATJ, PITPNM1, DOCK3, VSNL1, CBLB, HSPBP1,
MAPK8, PWP1, TSSK1B, SOX9, PSMC3, SF3A2, MRTFB, SMYD3, NOS3, PLCB2, DPF3, ARF5, STK25, PTPRA, PSMD3, EXOSC7, DNAJA3, COL4A5, NUP50, ATF2, NFE2L1, KCNIP4, RASA3, CACNA1F, ASH2L,
KCNB1, SHC3, DHRS7, USP9X, PDCD11, ANKRD7, MMP13, NOTCH1, STX1A, NBR1, UNC5C, CDK16, PHOX2A, BARD1, APIP, TTN, TSSK2, PALS2, G2E3, USP54, TOMM70, SRC, MAPK4, GP1BB, STAT5A,
RAC1, BRAP, IFRD1, RAPGEF4, NLRP2, TRIM68, PTK2, CELF1, SQSTM1, SNRPB2, LONP1, WNK4, PRKACB, WAC, S100A7, NR3C2, HLA-DRB3, RLIM, NCKIPSD, RNF40, GLRX3, PHF8, RBCK1, ARHGAP5, CNTFR,
ZNF10, TCOF1, CD28, FKBP6, USP20, KCTD2, RHOXF2, GTF2E2, ATIC, FLNB, RYR2, HTRA2, VARS1, GABPA, HSD17B10, NELL2, BCL6, USF2, ARID3B, RFXANK, BTLA, NEDD1, CTNND1, PDCD6, HIF3A,
GRK6, TBP, CUL4B, TRPC6, RHOBTB2, PKN1, ADGRE5, CRB2, SRSF5, CRYAA, TAOK2, HIVEP2, ICAM4, ZNF446, SH3BP4, SPTAN1, UTP20, PEX5, FKBP5, LYL1, PRKD1, ARNT2, SNRK, NKD2, DNAJB1,
ITCH, RAP1GAP2, LAMA3, LETM1, SF3B2, ABI3, MATK, NOD2, GTF3C2, SOCS2, MAP2K4, ING5, CASP10, ABLIM1, NBEA, EEF1B2, CHTF18, CBX3, RNF7, TBL1X, PJA2, ZNF140, PTPN23, RAB4A, ZBTB33,
PTPRB, SHANK3, DNMT3L, OSTF1, USP36, SH3GL2, FN1, NLK, RGL2, MYO9B, KMT2A, CBR3, FPR1, MAP4K5, EPB41L1, KARS1, KCNIP1, HNF4A, DYRK1A, TCF3, GATA3, EEF1E1, SFN, MEX3D, ZBTB9,
RAD51, SPTBN1, SYN1, ALX4, MEP1B, ARHGAP10, TGM2, ELAVL1, SH2D1A, FBXW2, ABCA1, ATXN10, NUAK2, SRI, PRKCB, DOK5, TRPC3, FCER2, GRM4, EWSR1, RAPH1, COL4A1, ZNF512B, PID1, CDON,
MAZ, NCBP2, PAK1, CSDE1, DCAF1, SP3, PTGIR, CDC42, CTPS1, POT1, HAVCR2, RBBP7, SLC8A2, CALU, ZIC1, ITSN2, PIK3R3, ADD2, IRF7, SOX17, TRIM39, DGKQ, AP3B2, MAX, TTF1,
HNF1A, DPF1, RASGRP1, SCN5A, HLA-DRB5, POGK, TES, MCAM, SYMPK, STK33, PRPF39, CLPX, PTPN3, WEE1, SH2B2, NFKB1, REPS2, RAB8B, ASB10, NUP153, CSNK1G1, STK38L, ITGB3, RECQL5, AGAP2,
MAPK3, MMS19, MAP2K3, CDK11B, PRKCG, SORD, KCNS3, OPHN1, PTPN2, CNN3, PDE1A, SUPT6H, CHN1, USP2, RARA, RICTOR, FNBP1, PEX10, CSF1R, GRWD1, FGR, ZNF160, MKRN3, APOBEC3F, SELE,
FOXC1, STK32B, CD3G, CSRP1, IPO11, NFAT5, USP14, SHROOM2, NCBP1, SH3BP2, PACSIN1, TAL1, PML, DCC, ISX, KLHL32, PKP1, MMP15, TLN1, CA9, HNRNPA2B1, NFATC3, DDR1, SOS1, RHOA,
ADAM12, EPM2A, ARID1A, RPL8, PPARA, COL15A1, CDK18, NR4A1, WDR33, UBA1, CRNKL1, BCL3, EFS, LIPE, MBL2, STRAP, PON2, CHD1L, PYGO2, ZNF382, ADAM23, BCL10, PMS1, ESRRG, PAXIP1,
TAF2, RIOK2, EIF3L, WDR48, RBM10, PUM1, KLC4, ACACB, CREB3L4, DDX20, STK3, BRD8, GRK7, P4HB, IGF1R, ITGB2, CRYAB, CRIP2, PBRM1, AKAP9, BRF1, TRIM27, ACACA, MAG, CPSF6,
CACNB2, TLR3, MYOG, YWHAQ, ACVR1, MYLK, TRPC5, EZR, HDAC6, KAT2B, DOCK5, GSS, RPS28, TUSC3, SHANK1, NOX5, GRIK3, STX2, ARHGAP1, EPAS1, BOC, BMPR1A, SYNCRIP, SMARCD3, MPDZ,
DLX6, ROCK2, NDE1, ESR2, E2F6, PLEKHO2, DDX5, PPIE, YTHDC2, IRF9, TTF2, DBI, AQP5, ZBTB7C, MID1, TRAF2, POU2F2, RECQL, SRGAP3, NKX2-3, SMAD3, CREB1, CACNB3, CCNA1, DOCK4,
NUCLEOLIN, PDZD11, RGS14, TRIM28, HIRA, PRDM14, CASP4, CNTNAP1, RANBP9, FAS, DNAH2, PKNOX2, ATP9A, NFKBIE, PTK2B, P3H1, HNRNPR, MAP4K4, EDF1, NFKBIA, TRIM13, NCAM1, NDEL1, BTK, MST1R,
TRIM63, CIITA, HINFP, SUV39H1, STX16, IPO5, MALT1, UTRN, STRADA, TXN, DHX36, SLAMF1, ZNF609, EEF1G, BAZ1B, HDAC10, STRN4, HOMER1, DLST, RET, CPNE1, LGR4, RRAS2, BDP1, MEX3C,
RFX1, LCOR, DNAJA4, AK5, MYCN, TOX4, NVL, STYK1, ZHX3, MYLK4, ZNF274, EDRF1, HES1, AKAP1, PJA1, HNF4G, OSBPL1A, PRKACG, THOC1, KLF13, SH3BGRL2, ZNF215, TRAF3, PTPRO, WWP1,
GTF2F1, EZH1, HP1BP3, ASB8, TBX21, LIN28B, CLK3, PRKCA, OPCML, RPA3, ARID4A, AGL, TWIST2, RAPGEF1, AMPH, CAPN7, ZNF385B, SPOP, HSP90AA1, KCND3, IRAK4, HNRNPK, INO80, HBP1, RPS6KA6,
PHIP, MAPRE1, THBS1, KCNN2, EIF4G2, CLIC4, KLHL42, AMBRA1, ASAP2, CALB1, TIE1, KCNG1, SIGLEC11, ABCC4, RAB6A, CFAP43, HNRNPH2, DZIP3, CNR1, POLR2H, ULK2, SRSF11, HRAS, EIF5A, APC2,
RRAS, PSMD10, TRAIP, FERMT2, MNAT1, NHEJ1, HNRNPA1, GRM8, ZBTB49, RNF111, CSNK2A2, APBB1, LYN, ITGB1BP2, PIAS1, TRAF4, CCKBR, RGS7, SLC22A2, RORA, XPO5, CACNA1C, HOXA2, ZNF689, TRADD,
HOXB4, GCN1, CSNK1A1, PLA2G4A, HRNR, NBN, SHC1, KCNJ8, NOXO1, CD19, TOX3, FADD, TP53RK, EDNRB, RANBP2, GRHPR, ELK4, XPO1, CPS1, GRB14, ARHGEF7, CUX1, DNAJC10, ARHGEF5, SYTL4,
ATP2B4, ABCB6, KLF5, DPF2, PROS1, RBM4B, SMC5, CDC6, ZBTB3, TGFB1I1, GCA, DCUN1D2, KHDRBS1, TRIP6, STAT5B, PPOX, FLT4, TPPP, NFX1, PSPC1, SOCS7, PRP4K, PDC, PRDX2, ASB16,
NR2F2, DCAF13, SRSF6, SMAD9, CASP1, GTPBP4, AQP4, CHUK, KDM5C, MELK, COL18A1, ADD1, USP31, HSPB8, RNF25, INPPL1, IKBKB, SF3B4, CIT, DLG4, SPTBN2, ARID4B, GLRX, ZC3H7B, DDX24,
TJP2, SMAD5, ARL5A, TRIM8, HSD17B4, FLT3, VSTM2L, UNKL, TAOK1, KMT2B, EIPR1, NOL3, SYNJ2BP, NARS1, SYVN1, SMCHD1, EPHA4, PPP2R2A, MAPK12, BHLHE41, SIK2, SMU1, AMY2B, PDS5A, GAB2,
ALYREF, SYT1, MATN2, TLR10, RASIP1, HNRNPAB, ZBTB20, KLHL8, TERF1, DYRK4, AKAP5, GNB1, CTNNBL1, ADRB2, TEX10, TOLLIP, TRAF6, ARID2, RALBP1, FHL5, IL6ST, APPL1, BSPRY, ASB13, SHANK2,
ENOX2, NR0B2, ARIH2, HIC1, MYL12A, FAR1, PSMA5, IRAK1, DDX1, KLHL20, PRKG1, CHRM3, KRAS, ITPR1, PPP2R1B, UNC5CL, LCP2, RAB1B, NUMBL, KCTD3, CBX2, KDM1A, NR2C1, SLC8A3, ZNF263,
RALY, LTBP2, TFAP4, PTGES2, TRIP10, TRIM74, TRRAP, ETS2, HPCAL1, ADNP, CDH11, FOXF2, BLM, SGK3, EPHB3, SRPK1, AMFR, DDX50, POLDIP3, DOK3, BMX, BATF, EIF5B, IFNGR1, GABBR1,
ELAVL2, MYLK3, KLHL34, F7, NTRK1, NEFM, LPAR2, RAB7A, ARHGEF2, KCND2, DMPK, ARRB2, GMPS, DOK2, DZIP1, PTPRF, UBQLN4, SORBS1, RBM48, DLG2, RFWD3, MASP1, SH2D3C, PARP1, GORASP2,
PDE3A, APPL2, GRIA4, ROS1, HSPB2, FLNC, HSPB1, TLE4, CDH6, MYO1E, S100A10, MAPKAPK3, DUSP11, TOPBP1, SOX4, DST, FBXW4, NXF1, MIB1, CAPN11, EZH2, EIF4B, MYL12B, FLT1, JUNB,
SCYL3, FHL1, PDCL, MAP2K5, PTPRN, PPP3R1, MAP4K1, RAB11FIP2, REL, DVL2, PIK3CA, DDX42, LRP2, PC, NLRP4, DOK6, ZNF839, LARP1, NDUFA2, BAIAP2, DBNL, PSMC6, MAP3K2, RHOG, TMX2,
SLAMF6, UBQLN1, TTC1, KLF8, BIRC7, SNRNP40, STK32C, RPS23, EPHB1, MKNK1, CARD11, MGRN1, CIDEB, MYL4, PDLIM4, ROBO4, THRB, RAB14, RPS11, ZNF2, ASAP1, PTBP2, FSHR, LPL, PLXNB2,
GART, DNAJA2, AXIN2, CD244, DCAF10, RFC3, INPP5D, SOX2, PTPRM, CRKL, CASP3, SH3PXD2A, PIK3C3, PRX, CETN1, SNX27, ARF3, GNB2, PILRA, PPP2R1A, APLF, RNF126, MAP3K8, GP5, RNF5,
MYL6B, UHRF2, PAX5, DOK4, KBTBD4, KATNA1, ZNF638, MARK1, HUWE1, SPECC1, CAMKK1, RNF19A, APBB1IP, ALK, MRAS, KMT2D, HOXD9, POU2F1, NR4A2, MC4R, HSF2, SLC2A2, PTPN7, CLIC1, USP8,
DOCK1, GTF2F2, GPS1, ARHGAP21, SI, HDAC1, ADAM15, ERMAP, ZBTB24, PLXNB1, U2AF2, NEFL, RUNX1, MITF, DDX18, UNC119, FOXD4L6, RBM4, CAPNS1, KDM4B, PDIA2, ASB4, ANK2, JADE1, ESRP1,
YAP1, BIRC3, COPA, CD33, NHERF1, DOK1, DAB2, DAPK3, PHLDB2, SIX5, PIAS3, GRIK1, TGM1, NCOA2, MCRS1, CDH18, COL14A1, RING1, RIN1, STK38, PRKCE, PSMA6, CAMTA2, NR2F1, PSMC1,
DDB2, GFI1, GRIA2, TRPV1, RPA1, SCRIB, PDLIM5, NEDD9, PAX3, SLC3A2, TTC9C, PRKAA1, MDC1, LEF1, BMI1, SMARCA5, NR1H4, MMP1, RBBP5, PCDHB8, G3BP2, RAD17, UHRF1, UBR1, RPS6KB2,
WTIP, IFI16, ICAM1, ANKRD17, ESYT1, ARNT, HSP90AB1, ACVRL1, NAV2, ARMC8, GSTZ1, SSBP4, ABL2, DRD2, ZNF804A, LRRK1, STAP2, ELOC, SMC3, HNRNPUL1, FOXO1, ZNF74, TEK, USF1, RBM19,
PQBP1, STAM2, DMWD, ATP2A2, NOTCH3, AR, WWTR1, MTA2, ZNF280D, RCN3, MUSK, GSTA1, TRIM38, RIPK1, IRAK2, IL1RAP, MYOT, FKBP4, DNAJB11, PLK1, OGN, ARHGAP26, USP34, CDH24, DMTF1,
MAP3K10, SRGAP1, GRK3, RAPGEF2, SNAI2, FYN, ZMYND11, USP45, ASB18, PAICS, RALGDS, PDS5B, RASD2, KPNA4, MAFG, ALOX5, WWC2, DNM1, SPSB4, MAP4K2, ZC3H7A, SNTB1, ITGA3, LRP6, GRIN1,
CAMK4, DDX54, NPM3, RPTOR, DSC3, AGER, NTRK3, DNAAF4, CEBPE, TAB2, NKX2-1, HNRNPL, RHOH, MYB, PDGFRA, CDC16, RUNX2, PLEKHA7, SNTB2, PAK4, EGF, RNF8, DAG1, TRIB3, RBBP6,
NCAPG, MTF2, CEBPZ, LDLRAP1, DHX34, RAB7B, ASB3, PCBP1, VPS4A, MEF2D, MAPK13, MECOM, RAI14, TYRO3, AP3D1, HAND2, SHC2, RASAL3, SEMA7A, COP1, TNIK, MAPK9, NR1I3, LIPG, PBK,
IQGAP2, KCTD1, CDH2, NCBP3, EFEMP1, TRIM16, RIMS1, POU5F1, MAP2K7, MUC4, CUL9, TXNRD1, SH2D3A, CDK11A, MYOF, PIM2, SCN3A, HDAC11, CREBBP, REPS1, IFNAR1, RAPGEF3, SART3, TRIP13, RBM8A,
FBLIM1, NR1H2, DMRT3, RND2, ING1, MAPK11, ACAP1, HNRNPA1L2, ADRA2A, MRTFA, REPIN1, CDC27, KCTD15, SP1, SP100, RBMY1F, GSK3B, LSR, ALOX12, PCGF2, NCOA1, RFX4, CFTR, NAPSA, SOCS1,
SLC2A4RG, PTK7, MTNR1A, TOPORS, ARHGEF18, CEBPG, CCNT1, RALGAPB, RPS16, FOXC2, CDH17, MKNK2, H1-6, YBX1, SCAP, FUS, NOLC1, TNS3, ITPR2, USP33, IMPG1, AIPL1, SH2D2A, SFPQ, HACD3,
CD93, SETD2, ARAF, GPRASP1, YARS1, BUB1B, TP53, BAZ2A, FBXW11, WAS, KCTD17, RBMY1A1, DCAF11, HDAC8, LIPC, PPP5C, AKT3, TP73, IKZF3, YWHAH, NTPCR, MAPK14, PIM1, PAK6, RAB10,
CRELD2, TRIM56, MLST8, TRPC4, CRK, ATF4, CDK6, SLA2, GATAD1, HSP90B1, SOS2, ACTN1, GJA8, MOS, CISH, PAAF1, MAP3K1, KCNJ9, CDK17, S100P, PCBP3, STAC2, RAC3, MUC13, ANKRD28,
PLCG2, LCT, RAP1GDS1, SLC2A4, HNRNPA3, MYBPC2, CDH15, SNX9, CAMSAP2, NAPA, APBA2, LGALS3BP, NCAPG2, LEPR, UBE2K, ERF, CHD4, MCM6, DEAF1, EPB41L3, NR5A2, MEX3B, HTR6, CERT1, ACLY,
CTR9, TAF15, DNAJC8, MMP16, TRIM5, WWOX, ENC1, MPIG6B, SAFB2, NEK6, PKD2, SMAD2, IFIT2, CD79A, MSN, ADAM22, IFIT1, RBM26, STAT3, NUDCD1, ARHGAP45, ARHGAP24, GAPDH, CACUL1, STX3,
PPP1R9A, ARHGAP32, COL4A6, BCAS3, CTNNB1, RBPMS, KCNA6, TRIM37, IRF5, SMARCD2, ZBTB12, ROR2, MMP2, PRKCZ, LIMA1, PARD6B, RIOK3, ARFGEF2, DDX3X, MTREX, WDR20, SF3B1, PUF60, AKAP10, L1CAM,
MPL, NFATC1, PPP2R5C, RFX5, PCGF3, BCAR1, RBM3, DIAPH1, SNAI1, VPS11, WASL, STK4, CASP9, NCS1, STRN, LDHB, PALM2AKAP2, ARHGAP17, ACVR1B, BRPF3, COL4A3, RACK1, MDH2, PLEC, ARHGEF25,
GIPC1, PDIK1L, GLYR1, NOTCH2, EXOSC6, UBTF, MAST2, HLA-DRB4, HTR2A, IL2RB, STK24, ARF6, KANK1, PSMD11, RNF149, PREB, DCAF8, IVNS1ABP, PAX8, WNK1, GRIA1, CLK1, KDM5B, RPS10, VWF,
CDC20, MAPK8IP1, YES1, ZNF384, RCOR1, EPHA3, TGFA, CAB39L, AHNAK, CDH9, SPSB3, PHF3, HNRNPH1, MYBL2, RBPJ, CDK20, PRMT2, SSBP2, JUN, GHR, ERBB2, KCTD5, PALLD, EXOSC4, GRIN2D,
ZIC3, PKD1L3, RYBP, YAF2, AP3B1, ZNF106, DHX37, NIN, SALL1, TULP4, PASK, GJB1, GJB2, TRPM7, QKI, PLCG1, DHX9, EPS15, DCLK1, CDKL5, CIAO1, CREB3, DGKZ, SRPK3, SRF,
SP2, PSMA1, STUB1, ZBTB7A, CAMK1G, ZNF354A, RHOU, NPHS1, RPGRIP1L, TERF2IP, EIF4G3, CD274, PLS3, NCK2, CASP2, RMDN3, ZNF423, FHOD1, TRIM36, HDAC2, CPEB1, CFLAR, HLA-DRA, GLIS2, CMTR1,
NAIP, AKAP17A, LRP8, MYOCD, SYT11, SH3YL1, NR2F6, TPR, FOXO3, FGFR2, ITGAV, NOC4L, ARID1B, TRIM29, AGTPBP1, ABI1, SMARCD1, TNK2, ADH1B, DHRSX, KLHL29, CDK3, NEBL, PSMC4, NR1I2,
HLA-A, EEF2K, SLA, PPP1R13B, KDM5A, DNMT3B, PIK3R4, DICER1, CD226, ELF4, SEC13, DGKI, SNAP25, LPIN1, H1-4, MXD1, ATF1, SRGAP2, RPS6KC1, SNAPC4, TANC1, CIRBP, DDX41, CPSF7, NRAS,
EPS8, CHFR, TNKS, MAFB, KPNA2, BRCA1, UGDH, SARNP, NOS1AP, RALGPS2, USP11, CASP8, OGT, SPEN, RPA2, FANCL, STK11, PIK3R1, CREB3L2, VIM, RAN, RBPMS2, CCNH, CBX8, HNRNPU,
SOX6, VHL, AIMP2, PPARGC1A, PPP2R2B, SH3BGRL3, CDKN2A, PPP1R9B, FCRL3, RARG, BARX2, RBM23, ATM, GOPC, TDRD1, STAT4, TCF7L2, FXR2, MSX2, KIFAP3, GUSB, RHOC, MTA3, ZNF668, TRIO,
HEATR1, OTUD7A, TSPOAP1, MRPS9, MATR3, ZNF224, HLA-B, DHX30, RCHY1, CD3E, TTC4, GSTM3, DYNC1H1, SATB1, NRG1, AFAP1L2, TNNI3K, ZBTB38, NEDD4, PRICKLE3, SIK1, E2F2, KLHL26, CASR, RAF1,
SH2B3, LRP1, POGZ, KLF1, ARF1, RPS3, SIRPA, G3BP1, ARHGEF4, NUMB, ERP29, CSRP2, ARF4, EHD2, GATA6, CHD3, IPO7, DUSP14, MINK1, TRAP1, ITGA2B, PDIA6, NFATC4, AKT2, CDKL3,
KIF21A, SH2D4A, TRIM33, NKX2-5, CA12, FCGR2B, DCN, BBX, ARMC5, GNB4, MACF1, RNF146, KCNA5, RIF1, H1-5, AURKB, SCO2, NCOR1, ID4, BTRC, CMIP, LTK, ELF5, KLHL15, TSFM,
KAT6A, WRNIP1, SOCS6, MAPK6, EIF4G1, FOSL1, BET1L, TIA1, LRPPRC, DCAF12, MCF2, NSD3, ERBB4, DAZAP1, USP43, ARHGDIG, CCND3, ZNF326, CCND1, NFKBIB, RNF19B, WAPL, EEF2, GAS7, CIZ1,
PPM1B, PDX1, FLG, MAFK, TCF7, PDZK1, NSD2, MAP3K3, CPNE3, MME, RAI1, USP16, RANBP1, PRKDC, RHOBTB1, ZNF622, FBXW5, ATF6B, RASA1, GATA4, NR0B1, HIPK3, MYLK2, NCOA3, WDCP,
DGKA, PLD2, ASB12, FUBP1, MLH1, GTF3A, PRKCQ, NOS2, GRIK2, CABYR, TFE3, ZXDA, MAP3K9, ADRA1A, RHOB, FBLN1, FCGR2A, SNX18, RAP1B, NTRK2, RBFOX2, STX5, GRM7, GABPB1, DCAF7,
ERBB3, GRIN2A, ZFPM1, PROX1, KAT5, ENOX1, XIAP, CD22, ITGAL, HNRNPLL, ARHGEF1, RNF14, SGSM3, TLE3, KIR2DL1, SHB, GPR37, RIC8B, ERBIN, CD79B, ZNF212, BUB3, MIP, LATS1, CIP2A,
ITGA6, CSF2RB, GBA1, DARS1, CAMSAP3, TAOK3, SORBS3, NR2C2, CARHSP1, MAP3K11, RIPK2, ZNF133, HELLS, RHOQ, COPS3, EMC2, CBL, TRIB1, TNRC6B, PDK1, SDF2, SDF4, TRA2B, CDKN2C, RELA,
SRSF2, SMURF2, ITGB5, ANKRD40, CHD9, PTGER4, IPO4, GZF1, PRKD2, DNAJB6, CDK8, IRF3, DAAM1, LMO7, PRDM1, KLHL18, PLEKHG2, ARHGEF16, CSNK2A1, ASB9, PA2G4, ALOX15B, PRKAR2A, GULP1, PARD6A,
CDK4, SLTM, SMYD2, LDHA, EPB41L5, KLHL6, IKZF2, ZNF227, MEF2C, PIDD1, TJP1, SAR1A, RAPSN, MC1R, ERN1, PDLIM7, PHF10, FOXO4, SNRNP70, ADAM10, MKI67, TRPV4, DLC1, ZNF746, EHMT2,
TONSL, KLRC1, SSB, RBM41, RFC1, REST, PDGFRB, PI4KA, BACE1, CRMP1, TNS1, BAG3, FOXS1, CASK, NSMAF, MAP2, BCORL1, PLCE1, PTPRG, USP3, LPP, NOSTRIN, AMHR2, KLHL25, FOS,
CHEK1, UPF3A, AKAP12, USP28, HAND1, TNFAIP1, ANK1, LIFR, CENPB, THOP1, EGLN1, IL1RAPL1, HOXC8, GIT1, PLAGL2, NEK2, F3, IPO8, RTKN, ARFGEF3, IPO9, FLI1, IRX4, NDUFA9, DCAF6,
SMARCA4, PRKCH, PTPN12, RGS6, KCNMA1, MAGI2, SIPA1L3, ITGB7, CTTN, CBX5, SYNPO2, FGFR4, HIP1, CHORDC1, PGR, RPS2, FOXP2, SEC31A, TRIM21, KHSRP, TP63, ESRRA, CSE1L, APTX, P4HA1,
PIK3C2B, NR2E3, CNTN1, IRF1, ARHGEF12, SRSF3, AKAP4, MPHOSPH8, CUL3, ZNF740, MCM4, KLC2, H1-3, KCTD13, FCGR2C, ZFPM2, HCN4, ZBTB17, COL6A1, SUGT1, NUCB1, KRIT1, CORO1C, MMP14, EP300,
KIF1C, UBXN7, KCNJ12, CABP1, CCNT2, WIZ, CACNB4, CUL5, ARHGDIB, TXNDC12, SKIC8, RGS20, CSNK1G2, PHGDH, IQGAP1, CUL1, FKBP8, DFFB, ATP1A1, PACSIN3, DHRS2, SEC31B, ZNF398, TRIM9, KCTD8,
CEP164, CDKL2, PAM, LCP1, MCPH1, SF1, GRB2, KBTBD7, IRF8, SIGLEC10, HCFC1, CS, PSMC5, LPXN, HSF1, PRDX4, RRP12, PFKFB2, MARCHF9, SMAD6, TCF25, CBFA2T2, SUV39H2, PLEKHA6, SRSF10,
ZAP70, BIRC2, TRIM2, TNS4, CAPN1, PRAM1, DDX46, PECAM1, MYH9, RASSF5, RELB, TRPC1, CTBP2, RUVBL1, PDE5A, ST13, RCBTB1, PTPRK, UACA, TAB1, IGSF21, IL4R, SF3A3, NPM1, MYF6,
SMURF1, AFAP1, TEC, ASGR1, RPAP3, CAMKK2, DRG1, IKZF1, KCNK3, CDK2, SUZ12, RAP1A, CSTF1, RCBTB2, JUP, ZNF687, ITGB6, AQP2, NEDD4L, OGA, ATP2B1, GPRASP2, ADAP1, PRKACA, KCNJ3,
IL7R, CAMK2B, PRPF19, TCF12, PTPN13, PTBP3, KCNQ4, EXOSC9, DIDO1, RIMS2, KDM6B, EIF3A, PTPN1, SREBF1, VPS13D, RAB5C, GLS, FARSA, RUVBL2, CD38, RBM28, TNFRSF10A, ZYX, KSR2, ARID5A,
STARD13, MAPKAPK5, HNF1B, VAV2, FUBP3, STK16, PHLPP1, USP21, UNK, ZHX2, SPG7, TREML1, PSKH1, E2F3, ADD3, MYCBP2, KEAP1, RPS6KA1, PARD3, WDR3, MPRIP, ORC4, HRG, ZNF558, KDM4A,
PAN2, CTBP1, RYR3, DISP3, MYO7A, TRIM7, EIF3B, ZBTB47, MARK3, PHYHIP, SKAP2, MSL2, BZW2, FGD6, MYC, GLUD1, OSBP2, CC2D1A, PGC, PSTPIP1, HERC1, DNAJC13, HEXA, GRB7, IBTK,
TRIM32, TBK1, ANKHD1, PDCD4, EXOSC1, PPIL2, SHKBP1, HOPX, CNKSR2, RIGI, BSG, VCAM1, GLB1, MMP9, CTCFL, NRIP3, ASCC3, RRAD, FCGR3A, HDAC9, NFATC2, MCM3AP, EPHA1, XRCC4, GAPVD1,
WIPI1, KLHL36, RAG1, ZNF350, TRIOBP, BCOR, STAT2, DNAJC7, SAAL1, MMP7, CAD, RGL4, DIAPH3, PHKG2, SCX, IGF2BP1, NELL1, HIPK4, SNRNP200, EIF1AX, ENAH, LRIG1, FLNA, MAPK8IP2, VPS41,
CBX7, SYT9, KLHL10, RAB2A, AP2B1, COPG1, EFTUD2, HLTF, PLEKHO1, ARRB1, KIF1B, PSTPIP2, RDX, NFASC, KMT2E, PTK6, GRK2, IGFBP3, SIGLEC12, RPS6KA4, KLHL12, CDK10, DDX21, DDX27, KHDRBS3,
CREB3L1, PDE6D, NHERF2, TRIM73, EXOSC8, KLHL1, ZNF277, MLX, KDM6A, PCGF1, EPHA8, TOP2B, RBL1, FMNL2, EIF4A3, PTBP1, CASP6, ATF3, RAVER2, BCL11B, PRKAA2, LY9, BCAR3, KDR, TNPO1,
PIK3R2, DIXDC1, USP49, NUAK1, MAFF, CDK5, INSR, SNRPA, HTT, STAP1, PLRG1, IL16, NEK1, SYT3, NUCB2, PSMA7, PRMT3, BTBD1, PLAT, PPP2R2D, ESR1, CERS2, SCAF11, PRPF4, TNKS2,
RNF10, EXOSC5, ADNP2, PPIL4, PATZ1, PLCB1, DNM3, DDX17, RAP2A, TNXB, RHO, UVRAG, H1-0, PRDX3, AKAP13
